Compound: CHEMBL210658
Species: Homo sapiens
Database: DSigDB
Evidence: ChEMBL activity

Targets (3):
- SMN1; SMN2: Potency 11220.2 nM
- NPC1 (NPC intracellular cholesterol transporter 1): Potency 3548.1 nM
- RAB9A (RAB9A, member RAS oncogene family): Potency 1412.5 nM
